Organism: Homo sapiens
Source: Enrichr library HuBMAP ASCTplusB augmented 2022
Set type: marker genes of a cell type
Resource: https://hubmapconsortium.github.io/ccf-asct-reporter/

Genes (102):
- ABCC3 (ATP binding cassette subfamily C member 3)
- AC098614.2
- ADAM19 (ADAM metallopeptidase domain 19)
- ADPRH (ADP-ribosylarginine hydrolase)
- AKT3 (AKT serine/threonine kinase 3)
- AMPD3 (adenosine monophosphate deaminase 3)
- ANXA2 (annexin A2)
- ANXA3 (annexin A3)
- ARHGAP23 (Rho GTPase activating protein 23)
- ARMCX2 (armadillo repeat containing X-linked 2)
- AXL (AXL receptor tyrosine kinase)
- BICC1 (BicC family RNA binding protein 1)
- C1QTNF1 (C1q and TNF related 1)
- CAV1 (caveolin 1)
- CCN2 (cellular communication network factor 2)
- CD109 (CD109 molecule)
- CD36 (CD36 molecule (CD36 blood group))
- CD44 (CD44 molecule (IN blood group))
- CERCAM (cerebral endothelial cell adhesion molecule)
- CMTM3 (CKLF like MARVEL transmembrane domain containing 3)
- CNN3 (calponin 3)
- CNRIP1 (cannabinoid receptor interacting protein 1)
- COL4A1 (collagen type IV alpha 1 chain)
- COL4A2 (collagen type IV alpha 2 chain)
- CSPG4 (chondroitin sulfate proteoglycan 4)
- CTHRC1 (collagen triple helix repeat containing 1)
- CYP27A1 (cytochrome P450 family 27 subfamily A member 1)
- DAB2 (DAB adaptor protein 2)
- DYSF (dysferlin)
- EMILIN2 (elastin microfibril interfacer 2)
- ETS1 (ETS proto-oncogene 1, transcription factor)
- FBLN1 (fibulin 1)
- FCGRT (Fc gamma receptor and transporter)
- FHL1 (four and a half LIM domains 1)
- FLNC (filamin C)
- GNE (glucosamine (UDP-N-acetyl)-2-epimerase/N-acetylmannosamine kinase)
- GNG2 (G protein subunit gamma 2)
- HDAC9 (histone deacetylase 9)
- IGFBP4 (insulin like growth factor binding protein 4)
- IGFBP6 (insulin like growth factor binding protein 6)
- ITGB3 (integrin subunit beta 3)
- JAK1 (Janus kinase 1)
- JHY (junctional cadherin complex regulator)
- JPH2 (junctophilin 2)
- KIFC3 (kinesin family member C3)
- KLHDC1 (kelch domain containing 1)
- LHFPL6 (LHFPL tetraspan subfamily member 6)
- LMCD1 (LIM and cysteine rich domains 1)
- LOXL2 (lysyl oxidase like 2)
- LOXL4 (lysyl oxidase like 4)
- LPAR1 (lysophosphatidic acid receptor 1)
- MCAM (melanoma cell adhesion molecule)
- ME3 (malic enzyme 3)
- MMP14 (matrix metallopeptidase 14)
- MRC2 (mannose receptor C-type 2)
- MSRB3 (methionine sulfoxide reductase B3)
- NID1 (nidogen 1)
- NID2 (nidogen 2)
- NLRP1 (NLR family pyrin domain containing 1)
- NR3C1 (nuclear receptor subfamily 3 group C member 1)
- NRP2 (neuropilin 2)
- NSUN7 (NOP2/Sun RNA methyltransferase family member 7)
- NTN4 (netrin 4)
- NYNRIN (NYN domain and retroviral integrase containing)
- OBSL1 (obscurin like cytoskeletal adaptor 1)
- PALM2AKAP2 (PALM2 and AKAP2 fusion)
- PEAR1 (platelet endothelial aggregation receptor 1)
- PHLDB2 (pleckstrin homology like domain family B member 2)
- PLA2R1 (phospholipase A2 receptor 1)
- POGLUT3 (protein O-glucosyltransferase 3)
- PSMB8 (proteasome 20S subunit beta 8)
- PTGER2 (prostaglandin E receptor 2)
- RBMS1 (RNA binding motif single stranded interacting protein 1)
- RFTN1 (raftlin, lipid raft linker 1)
- RIN3 (Ras and Rab interactor 3)
- ROBO4 (roundabout guidance receptor 4)
- SCHIP1 (schwannomin interacting protein 1)
- SLC12A4 (solute carrier family 12 member 4)
- SLC43A3 (solute carrier family 43 member 3)
- SLC46A3 (solute carrier family 46 member 3)
- SMARCA1 (SNF2 related chromatin remodeling ATPase 1)
- SNPH (syntaphilin)
- SORCS2 (sortilin related VPS10 domain containing receptor 2)
- SPEG (striated muscle enriched protein kinase)
- SPTBN1 (spectrin beta, non-erythrocytic 1)
- SSPN (sarcospan)
- ST3GAL6 (ST3 beta-galactoside alpha-2,3-sialyltransferase 6)
- STAT6 (signal transducer and activator of transcription 6)
- SYNPO (synaptopodin)
- TCN2 (transcobalamin 2)
- TFCP2 (transcription factor CP2)
- TGFB1I1 (transforming growth factor beta 1 induced transcript 1)
- TGFBR2 (transforming growth factor beta receptor 2)
- TGM2 (transglutaminase 2)
- THSD1 (thrombospondin type 1 domain containing 1)
- TNFAIP2 (TNF alpha induced protein 2)
- TNFSF12 (TNF superfamily member 12)
- TNS3 (tensin 3)
- TSPAN2 (tetraspanin 2)
- VSIR (V-set immunoregulatory receptor)
- WIPF1 (WAS/WASL interacting protein family member 1)
- YPEL4 (yippee like 4)

Gene list: Vascular Smooth muscle - Prostate Gland
